CORUM
Organism: Homo sapiens
Source: Enrichr
Each entry lists subunits of a protein complex or assembly.

MDC1-MRE11-RAD50-NBS1 complex (human): MDC1, MRE11, NBN, RAD50
MDC1-MRN-ATM-FANCD2 complex (human): MDC1, FANCD2, MRE11, NBN, ATM, RAD50
MDC1-p53BP1-SMC1 complex (human): MDC1, TP53BP1, SMC1A
MED18-MED20-MED29 mediator subcomplex (human): MED20, MED18, MED29
MGC1-DNA-PKcs-Ku complex (human): MDC1, LOC731751, XRCC5, XRCC6
MIRO2-Milton complex (human): RHOT2, TRAK1
MKK4-ARRB2-ASK1 complex (human): MAP2K4, ARRB2, MAP3K5
MKK4-ARRB2-JNK3 complex (human): MAP2K4, MAPK10, ARRB2
MLL-HCF complex (human): RBBP5, ASH2L, WDR5, SERPIND1, KMT2A, HCFC1, MEN1
MMP-2-claudin-1 complex (human): MMP2, CLDN1
MMP-9-TIMP-1-LRP complex (human): LRP1, TIMP1, MMP9
MNK1-eIF4F complex (human): MKNK1, EIF4G1, LOC100131693, SNORA67, EIF4G2
MPP4-MPP5-CRB1 complex (human): CRB1, MPP4, PALS1
MR-UBC9-SRC1 complex (human): PPP3CA, NCOA1, NR3C2
MRIP-MBS-RHOA complex (human): RHOA, PPP1R12A, MPRIP
MRIT complex (human): CASP8, BCL2L1, CFLAR
MRN complex (MRE11-RAD50-NBN complex) (human): MRE11, NBN, RAD50
MRN-TRRAP complex (MRE11A-RAD50-NBN-TRRAP complex) (human): TRRAP, MRE11, NBN, RAD50
MSH2-MSH3 complex (human): MSH3, MSH2
MSH2-MSH6 complex (human): MSH6, MSH2
MSH2-MSH6-PMS1-MLH1 complex (human): MLH1, MSH6, MSH2, PMS1
MSH2/6-BLM-p53-RAD51 complex (human): RAD51, BLM, MSH6, MSH2, TP53
MSH4-MSH5-GPS2 complex (human): MSH4, GPS2, MSH5
MSL complex (human): KAT8, MSL3, KANSL1, MSL2
MT1-MMP-claudin-1 complex (human): MMP14, CLDN1
MTA1 complex (human): MTA1, HDAC1, HDAC2, RBBP4, MBD3, RBBP7
MTA1-HDAC core complex (human): MTA1, HDAC1, HDAC2, RBBP4, RBBP7
MURR1-NF(kappa)Bp65-IKBA complex (human): RELA, NFKBIA, COMMD1
MUS81-CDS1 complex (human): CDS1, MUS81
MYC-MAX complex (human): MAX, MYC
MeCP2-SIN3A-HDAC complex (human): MECP2, HDAC1, HDAC2, SIN3A
Membrane protein complex (VCP, UFD1L, SEC61B) (human): VCP, UFD1, SEC61B
Menin-associated histone methyltransferase complex (human): MLL4, RBBP5, POLR2B, ASH2L, WDR5, DPY30, MEN1
Meprin A (human): MEP1B, MEP1A
Mi-2/NuRD-MTA2 complex (human): MTA2, HDAC1, BCL6, MBD3, MTA3
Mi2/NuRD complex (human): MTA2, HDAC1, HDAC2, RBBP4, MBD3, RBBP7, CHD4
Mi2/NuRD-BCL6-MTA3 complex (human): HDAC1, BCL6, MBD3, CHD4, MTA3
Microprocessor complex (human): DROSHA, DGCR8
Mitotic checkpoint complex (MCC) (human): BUB1B, BUB3, MAD2L1, CDC20
Molybdopterin synthase (human): MOCS2
